GO term: cysteine synthase activity
Species: Saccharomyces cerevisiae S288C
Database: Gene Ontology annotations
Description: Catalysis of the reaction: O3-acetyl-L-serine + hydrogen sulfide = L-cysteine + acetate.
Identifier: GO:0004124
Synonyms: cysteine synthase activity, acting on O-acetyl-L-serine
Parent terms: is a transferase activity, transferring alkyl or aryl (other than methyl) groups
Aspect: molecular function
Evidence codes: EXP inferred from experiment; IBA biological aspect of ancestor; IDA direct assay; IEA electronic annotation; ISS sequence or structural similarity

Genes annotated directly (3):
- HSU1 (cystathionine gamma-synthase): enables, EXP PMID:36455053; IEA
- MCY1 (putative cysteine synthase): enables, IEA; ISS
- MET17 (bifunctional cysteine synthase/O-acetylhomoserine aminocarboxypropyltransferase MET17): enables, EXP PMID:4609980; IDA PMID:7765825; EXP PMID:795806; IEA; 1 more
